Set: Primary somatosensory area, mouth, layer 2/3
Species: Mus musculus (genes given as human orthologs)
Database: Harmonizome dataset Allen Brain Atlas Adult Mouse Brain Tissue Gene Expression Profiles
Set type: tissue
Association: gene-tissue associations by differential expression of gene across tissues
Measurement: gene expression by in situ hybridization

High expression (1472):
NOB1 JDP2 SARS2 AMD1 SLC4A11 CHMP7 GABRA1 FYRD1 CTPS2 LY6E LRP11 MRPL48 RETREG2 SUGCT DDX54 NQO1 TIMM44 ITPA ZNF830 HS6ST3 LARS1 OR11H6 COX19 YPEL3 DTWD1
UNC50 SMC4 PIK3R5 CFAP36 GSC2 LNPK PRELID2 ANKS3 FBF1 BRSK1 ARL5C RTL1 PEX11G CCHCR1 STK25 TSPAN17 DPEP3 DRC4 GRPR TNNT3 PPP1R3C PPIF SAMD4B EMP2 MYRIP
DNAAF6 SAPCD2 COX17 ZNF292 JMJD4 RSPH6A MYO18A EED CLPS ATXN1 CATSPERZ ZFYVE27 FAT1 MSL2 CAV2 DLGAP3 MAP3K10 NFS1 MOB1A ATP6V1G2 EXTL1 MED10 OPCML KRT24 WDR33
TBC1D20 UQCC2 GPR158 DOLPP1 MPRIP IFRD1 BRD7 MXD4 PPIC PCLAF HIPK3 PAK1 G2E3 UTP25 IER5L KATNAL1 TRMT61A AGMAT ADAP1 ASPSCR1 NAA16 VGLL4 PALM2AKAP2 DNAJC21 ZNF239
LRWD1 CTU1 CNOT7 SLC39A1 LRRC41 USP43 GAPDHS HSD17B14 SNW1 PDCD4 FBXO22 RPF2 SMARCC2 EPOP MAGI2 CHRND UCHL5 TMEM42 BLTP3B STAMBP RNF145 TMEM132D CAP1 EXT2 ZMYND15
KCNB1 TRAK2 CLINT1 SNX13 SLC25A23 SDR42E1 SSR4 TMEM86A ARFIP2 CHKA HERC3 WDR12 BMP1 ZFAND4 VAPA BSND MRPL40 ARK2C DNASE1L1 INSIG2 HMGCL RBM15B POLL LRRC4C UNC13A
GIPR LRRC59 TIPE2 ALG6 RASSF3 PUDP JSRP1 KDM7A RNF146 TENT2 GLIS1 KRT77 TLK1 RAB5C UVRAG MGAT2 ZNF296 ZNF697 DPP8 AMMECR1L BRINP1 RAB11FIP2 LARP1 TXNL4B BUD13
STARD3 HECW2 STAP1 STUB1 PLA2G4E ATP8B2 UBE2G1 TRIM44 BTRC RDH16 PEBP1 ABCB9 DISC1 RAB12 ERCC1 RARS2 SUPT6H CD8A PCSK2 CCNG2 SACK1G DMAC1 SLITRK1 RPS14 CNIH2
ARID4A CCNT1 UBXN2B BBIP1 SNF8 FANCG RBM5 FGA CLK2 XRCC4 RAB1A ROM1 COMMD3 AGER EIF3C SRPK2 EVC2 BRWD3 EIF1AY SYNPO2L ACP3 TXN2 CNTN3 PSMD8 YKT6
SSNA1 CACNB3 ADRA1D ZNF280B LOC101928220 XPO5 SPECC1L LRRC57 GOLGA2 SNN TAGAP DPCD SOAT2 DHX57 POLB METTL3 NECTIN3 ANKRD61 METTL23 TINAGL1 LACTB PRR14 MEDAG CANT1 WDR26
TM4SF5 CIBAR1 CRY2 NCDN IKZF5 BRK1 SAMD15 VIRMA TIMM8B C7orf25 RBM34 ATG4C SOS1 RBP2 CAB39 TBCD GCC1 RELCH TMEM68 CASP3 HNRNPF RSF1 DNAJC4 WNT11 ADAMTS8
TVP23B EFHD2 PNISR R3HDM1 ARHGAP32 PRICKLE2 PRKCA GNG10 LRP1 PPM1K C2orf69 CCIN SETD1A ATL2 CABP5 RNMT RAB6A GIPC1 UTS2R CABLES1 COCH IPO7 SEL1L3 PSRC1 KDM5C
FADD GSDMA PHRF1 POP5 ZC3H18 IGFN1 TPK1 ZNF777 AGXT PKDREJ PROKR1 PPP1R37 WRAP53 WRAP73 BNIP5 GTF2A1 BAZ2A MPV17L CPB2 FAM110D ARL15 TRPM6 CIRSR ZCCHC3 SPOP
FAM131B SPP2 FKBP15 NETO2 DUSP18 NFATC4 SMNDC1 PSEN2 SLPI NDFIP2 DSN1 YWHAH TLNRD1 DCTN3 HPGDS CLEC4F CD72 CUEDC1 URB1 RBM7 COMMD4 PPP2CB STARD8 TPPP TTLL1
TRMT1L USP15 SPATA31F1 SGSM3 CBX6 GADD45A KLHDC1 ARFGEF3 BLM HES5 GNL3 ARHGAP15 FLOT2 YIPF6 KCTD11 HAO2 MRM3 LCN12 GCA NDRG3 RAD52 POMGNT2 PPP1R21 ANKRD26 RORB
SUMO1 ELOA RAD51 MIB1 CAMSAP2 EPB41L2 KCNN4 ZNF382 PLA2G4B C19orf67 MARCHF6 RPP25 GRID1 DYM SHC2 ZNF334 ERCC4 DNAJC8 MBNL3 GIMAP8 SELENOK TMEM119 OLFM2 MMADHC NEDD8
TAF11 KCNMB3 DLGAP2 TTYH3 TRIM11 CREB3L4 STRAP XKR5 APLP2 MBD1 PSMD2 EGLN1 TRIO FYB1 ABCE1 GRIA3 LTB MIP ARFGAP3 HIRA ARPP19 PIGK C5orf34 HELZ TBCCD1
MSH4 CA5A PIP4K2C DUT OR5I1 KLHL41 DENND4A SF3A3 MAN2A2 RHBDL1 GRIN2A DARS2 TRIM45 HEBP2 UTP4 FERRY3 RNF25 HNRNPUL2 STX6 ELAPOR1 C10orf62 FAM167B CDK11A IGSF8 ATF1
GAB2 OSGEP FBXO21 DENND4C SMTNL1 PRKCB GATAD2B VPS8 PDE8B RALGAPA1 CALHM6 TTLL11 INTU NAF1 RHBDF1 CLTC KCNH5 OSTM1 IMP3 H2BC7 BAZ1A DRP2 SH3PXD2A MBD2 FNTB
F7 ACVR1B TBC1D19 CELA2A KLF12 TOMM22 VPS26C CTDNEP1 TNFRSF19 SORL1 TYW2 APBA2 RPS6KA3 COMMD10 POMK KSR1 NXT1 CHRM3 NCAPD2 TMED6 GOLM2 ELL BMF H2BC17 UGT2B10
NOS3 MYL1 R3HDM4 DRAP1 MYO1B CDC14A FUNDC1 PRRX1 SEMA6B USP10 CNBD2 DPF1 OXSM ADIPOQ CDK9 ITGAM SLC30A4 ACAP1 SPATS2L TCEA3 CADM2 PADI3 LYSET CD19 MIER2
NEURL4 CCDC166 BAZ1B TNRC18 TCTN2 RNF214 SLC16A5 PIR AVEN PPIE CAMTA2 SEPTIN1 CASC3 BOD1 SETD2 SUSD4 IFFO1 MPIG6B RAB5IF TANC2 MINDY1 ZNF446 C8G ZW10 ABCD2
FKBP5 CACNA2D1 PDK1 PDZRN3 YPEL4 TFDP2 EYA4 CRB2 MED1 SLC35G6 PSMB3 TECPR2 NELFE IL27 GON4L SSB MBD3 MAP9 KNSTRN BLOC1S2 CDH26 USP4 CAPN5 GUCY1A2 TYROBP
ABCF2 KRT82 TMBIM4 COIL TRRAP IGSF5 NCOA1 CNEP1R1 BAG4 CTRB2 ZBTB45 CCDC88A NUDT5 GLOD4 CLEC1A CAMKK1 MAP4K1 PPP1R3F IL12B GNL2 PIH1D1 TUBGCP5 PCK2 LMTK2 SLC9A9
IFT172 TP53INP1 ABCB11 DLG4 RPRD1A RITA1 INHA TMEM117 APOB FOXO3 HSPA2 MAST3 TUBGCP2 MAGI3 TPI1 CCDC73 IRF2 CDC27 MYO9A B2M IFT56 DOK1 MYOF GAB3 GPR20
SLC25A46 EP300 POFUT3 RPTN ADTRP ZBED3 ALKBH8 YY1 CYLD CYREN DDX19A USP7 ABL1 UGT2A2 TRUB2 PDZRN4 TFAP2B TCOF1 CBFA2T2 RAB3GAP2 CIRBP BRIP1 PLOD2 GRAMD1B SART3
HPDL LAMP5 SLC12A9 SRL CIC GJA8 HOXB3 RXYLT1 CNR2 CMKLR1 KRT36 CCR9 GATB RNF38 PPFIBP2 PPP4R2 TRPM8 ZNF628 KIAA0319 IRF2BPL SLITRK4 LRRC66 RAPH1 ADAM18 POLR3C
RGS4 TSPYL5 POLR3D TRIL CHD9 XPNPEP1 MAPK11 HCAR1 PDGFA OTUD6A DPP10 CYRIB PCID2 BFSP1 CLIP2 TBC1D7 MPP2 PPT1 CDCA4 MORC2 PLS1 OVOS2P P2RX1 TPRG1L ADAT1
C6orf141 SLC15A1 PADI4 TMA7 RAD18 ARHGAP9 NFKBIL1 DR1 TYRP1 LSM1 IQCJ DCAF5 SNX18 RILPL2 ZNF76 CACNG3 TGM4 FGL1 ROBO3 SRM SFI1 STEEP1 FUT1 MID1IP1 SYNC
ANKRD27 USP49 KCTD16 PDGFD C1QTNF9B TMEM109 KPNA6 ADD2 ADSS2 ASIC4 DCTN6 IFNE MATN3 WRNIP1 UBE2Q1 MFAP1 NTRK3 GNB1 ABHD14A SH2D3C ACVR1C AFAP1L1 MND1 L3MBTL3 PLEKHA4
PCDHB4 DPH1 SNX9 FBN2 LGALS4 ITGB7 BCL7C CELF5 TLCD3A ORC6 ASTE1 RNF6 SACK1F PUM2 PCIF1 ZNRF1 ANKS4B HMX2 HPCA RALY ARIH2 PSME3IP1 SNRNP35 LIMD2 PTRH1
MIMS2 TMCC2 GID8 OTUD7B FBXO45 CTCF MYSM1 MYLK3 DNASE2B UBE4B PMM1 SNAP25 DPP3 MRPS17 PHLDA2 HDDC3 GMEB1 GCC2 KIAA1549L USP31 NUSAP1 MED20 PAF1 TMEM14A TPR
DBR1 AP1AR PHF8 FCHO1 NCOR2 UBE2D3 FRRS1L CCDC9 LRRTM3 PSMD3 TOMM40 PSMB10 EPS8L1 POLR2E CTNND2 FKRP PCSK9 OCIAD2 CNFN REN ZBTB34 SLC25A51 MED17 EPOR DTX4
MLLT3 PHYHIPL KLHL28 EFNB1 PGAP3 CASP7 MLIP ADGRG2 TRAPPC6A TMEM98 AGBL1 SDCCAG8 GSPT1 PAOX MAD2L2 GPR137C POLD2 ZBTB22 KRT23 WSB2 THBS4 TFE3 CYP24A1 TFDP1 CLDN9
LNPEP ARHGEF2 SV2B FOXK1 RBBP4 C9orf40 MUSTN1 TAL2 CRYBB1 EMID1 RCOR1 KRTCAP3 OAF SLAMF6 OMD POLR3H MRAS CD180 FAM171A2 CFAP74 CCL5 CELSR2 CENPH CSTF3 PREX1
KALRN BRF1 BLNK MLYCD COQ9 TTC8 AMBN CRACR2A MACROD2 THRB CORO1B ARL8B PRX UEVLD SERTAD1 CD300LD RPUSD1 MAPK4 GGT6 TRAPPC1 CHD5 LSM6 EIF4G3 CHD8 ASGR2
TNFRSF13C LRRC32 LASP1 NUDT3 MYOG VPS13B UBR3 TIMM17B ESM1 RSPO4 MAN1A2 CASP8 CDH12 BTAF1 TSLP FMO5 DMBT1 ZNF12 ZNF771 RNF10 KIF22 DBX2 RD3 MICAL1 LIN7B
RGS18 SRARP WASF2 WWC2 CLEC5A FPGT SNAI1 BANP FSTL3 GIMAP4 SINHCAF SPRTN CCDC117 PIGZ MCEMP1 KCNH3 FGF1 CNOT2 KLC3 SERP2 ZNF710 PPP1R1A ALKBH1 HDAC4 OCRL
HKDC1 NPHP4 RNF138 ZNF469 TEP1 ECM1 PEX2 CDK10 SERINC1 DNAJA1 SPC24 TMEM106A HEG1 ZC3H14 COX11 ATRX MYBPH IL20RA KLK5 ZNF879 ACSS3 RMND1 WDR82 GNPTAB E2F7
TBC1D32 ZP1 SHISA5 VEZF1 LRTM1 LOXL3 DAPK2 CIAPIN1 PER2 OR51F2 FMR1 C12orf71 VASN CREB1 TFAM UFL1 PRR9 NME3 ALAS2 KLHL6 DDX27 LRRC73 ACSM3 IER3 GPR160
GP6 IL1RAPL2 EMC4 PTPRT ARHGEF5 EFHC2 ACAP2 C9orf78 AGA HABP2 GTF2F1 FBXW7 RPAP3 YTHDF1 LIPK ANXA6 TAS1R1 LGALS12 PDCD10 WNT9A PDPK1 DHX33 CFAP90 FBXL19 LRRC2
SBDS KLF10 RAB28 ABI2 MAT2B RFLNB MICOS10 UBE2R2 PWWP2A PXMP2 WNK4 ADAD1 SNAI2 CDCA8 IHH UNC45A DHRS3 USP19 ANXA7 ARL11 IGSF6 FUT2 SMOX AIP ALG3
SEC14L2 CSE1L VNN1 ACTR1A SPATA2L TG ITGA2B CBX4 CRACR2B CCDC90B ASAH1 IGFBP6 GLP2R CEP55 MYO3B NOXA1 CGGBP1 MRPL30 SLC10A3 DUSP26 TMEM215 CERS5 BATF3 CCDC9B SLC13A1
SNX12 IRX6 KCTD17 PBLD SLC9A4 CFAP20 TMEM184C ZFP91 GUCY1A1 FAM241B SFMBT1 PAK6 REPS2 GAL3ST1 BSN CKAP5 FBXO27 BRSK2 CYP39A1 ASCC1 NUDT14 APH1B SPIB VPS45 CA11
JMJD1C S100A9 FGF8 EHHADH CCDC81 RASL11B EPHA5 TMEM256 SIKE1 PTPRJ DHX38 DHH UBL7 GUCY1B1 TAF7L DLGAP1 SPSB3 ZNF25 TLCD3B RPS27L PPARG CDC40 ZNF397 SRSF6 F2RL1
HOXB2 TTPAL PPP1R1B ANGEL1 PHKA2 NARS1 EID2 CD80 ADPGK HOXB8 TM9SF3 TMEM231 CILK1 PCNP ANKRD12 MFSD11 SEL1L RPH3A HMBS RBFA FBXO16 IL13 CATSPERB CDK6 CCNG1
SLC25A10 LRRC43 GATA6 PLD4 LYSMD4 OPN1SW SIK2 PNMT BCAS2 LUC7L2 SIRT7 NME6 FYN NDST2 KPTN ZSCAN30 PITX3 FAM168B ITGAV ANXA11 SCARF2 PROK2 LALBA MLANA PEX16
CEP89 LRATD1 LYZL1 LIMCH1 WNT3A TMOD4 DGLUCY CFAP276 MCUR1 DNAJC17 GAS2L3 BRPF3 BTN1A1 SLC10A7 ENSA TBL1XR1 UBP1 CBLC RNF151 ADAMTS20 MCCC1 TCEAL5 AKIRIN1 FUT4 LKAAEAR1
SPHK2 EXOC4 CCDC169 POP1 LEMD2 PLD3 PACS1 CHMP6 TRIM54 NAGK NUBP1 KCNH7 MIXL1 NANOS2 SLX4 ZC3H4 SDF2L1 WDR75 DNAJC13 ZBTB37 PKNOX2 ZNF507 SFRP4 ENC1 CLHC1
FAM124A NECTIN2 AFG1L MYO9B RABIF VPS37D ATP6V0D1 CPS1 SH2D4B FUBP3 DIS3L2 NEIL3 FNBP4 ABLIM1 EXOSC6 MAPK7 ZSWIM8 ADORA1 TMEM63C PGLS TRIM2 MON1B GBP6 LAT2 EZH2
HNF1A LRRC8B TMEM196 TGIF2 TTC14 RASAL3 ENDOV NRN1 FMN2 TTC7A DSC3 LRFN5 C11orf86 HEY1 PSPH METTL13 KCNJ1 FSCN1 C5orf52 RGS7BP KCNMA1 BRI3 FBLN5 CWC22 CNPY4
AMBRA1 ZNF316 SLITRK3 CRTAM FEZF2 SESN2 BYSL MTERF1 XAB2 CPA5 SETD3 CHGB SORBS2 ZIC3 GPR26 YAE1 CBLB STK32C CHAC2 XTBD1 NPM2 INPP5E LYPD3 LMCD1 PCDHB15
SRP68 BAG5 PRM3 LRRIQ1 QTRT1 TBC1D30 CWC27 PSD DOK3 IL1A ZNF277 OSGIN2 BOLA1 MARCHF9 KLHL2 KLHL26 NEURL1 DPY19L1 TRAT1 CEBPD ADORA2B HIF1AN RBM15 SLC22A17 CREM
PRPF38B PRSS46P FAAH NLN PRICKLE3 RNF166 TMEM116 SLX9 GRB14 SLC25A45 PTGES CRYGB CNTF C1QBP ADPRHL1 PCDH20 PRKCSH PRRG3 HP1BP3 MAFF DOCK7 FGR SH2D1B ASRGL1 PCDHGA2
SH3RF3 ITPRIPL2 SH2D1A SPACA4 HOXC12 KDM5A SERTAD3 BACC1 CABP2 IGF2BP2 FBXL21P SLC34A2 BCLAF1 JAZF1 IFT88 UGT2B7 PPP1R15B CEBPE TSPEAR CSNK1D STKLD1 RAB9A BTBD8 GATA5 MTCL1
MTERF4 CELF3 ARL5A TAX1BP3 MTARC2 EPB42 TMEM88 GLYCTK MAP7 CRLS1 ADGRL2 SEC13 SZRD1 PDE4DIP DLG5 WDR83 TOR3A SEC63 RASAL2 REST RC3H1 GIMAP6 EGFL6 MXD1 FAM216A
SDR9C7 CCR7 SMAD3 RIPOR1 TMEM121 RFC5 ATP5MF-PTCD1 PRPF39 F13B PTEN FSTL4 TMC1 TUT1 TREH FZD3 EDEM2 TLX2 FAM171B GMIP GPAM DDRGK1 APCS TRAM1L1 MCOLN3 SOX30
TMEM72 MSR1 LAMTOR1 SLC12A5 PFKFB3 TMEM263 MOB1B GALNT7 DGKE WEE1 POLQ DRC5 DYNLT4 GPR87 RAD23B MRPS28 CD200R1L ACAD10 NSMCE4A RASEF FBRSL1 ARL3 SLC35C1 CROCC ZBTB26
HOXD12 BRINP2 UPP1 ACIN1 CTNND1 SSTR5 GARNL3 FLI1 ABHD6 CHD1 POLR2C BKGD RSBN1 CALR3 OTUB2 TET3 VOPP1 GOPC RTN4RL1 SLC49A4 F10 IL18

Low expression (157):
PHLDB1, CHST2, SUN3, FANK1, MEIOB, ADORA2A, QKI, CDKN1A, JUN, BSG, SLC25A3, QDPR, NDRG2, CPE, RPS24, DENND5A, MOB3B, FBXL4, MS4A3, CD81, AMIGO2, TRIM25, S100A16, PTGES3L, ARHGEF1,
MUM1, VDAC3, NFU1, STPG4, SQLE, TMEM14C, NDUFAF1, CD248, NR4A2, CR2, FEZ1, RHOF, HMGA1, SNRK, PSMC2, PICALM, SPTLC1, ODF2L, SCYL1, APBB1, RNF13, UQCRC1, JUNB, NHERF2, CORO1C,
ARMH3, VPS29, WBP4, TMBIM1, GLTP, PPP2R1A, TPPP3, NOTCH3, MCPH1, NEK5, GABARAP, SNAP47, MRPL20, TMEM184B, GPRC5B, NOL7, PAIP2B, RPL6, NIFK, TMEM234, SLC7A5, PRKN, MYBBP1A, MFNG, RASA1,
GRK2, POLR2M, GTF2IRD1, SCARB2, ETV6, DOK7, USO1, MTRR, STRA8, NFYC, ID3, LMTK1, DLAT, DNAJC24, LONP2, DRG1, CRAMP1, HDAC11, TMCC3, GALNT17, CDHR4, IL18RAP, ADCY5, CTRL, NAE1,
RARRES2, BEND5, MPST, TCF25, DGAT1, FOS, RGS16, GTPBP10, HLA-DQA1, HOXA10, RLIG1, ZNF622, PLEKHA1, ZFAND2A, SLC5A3, TARS2, SIX3, PDE9A, SLC25A12, KCTD9, TANC1, WSCD1, GARS1, CENPF, BCAT1,
TLE5, TEK, NAP1L2, SLC6A15, OXCT1, TRIM24, EXOSC3, SEPTIN9, SEC61G, CBX3, HUWE1, AGAP1, ST7, SLC23A2, HDAC5, AIDA, TMEM163, CNIH3, RAI14, BICRA, ABHD4, RFK, CHCHD2, SLC25A5, HDGF,
APEH, HOXA5, HADH, ACSS2, PNKP, JUP, VDAC1
